Cortocotropin releasing factor receptor signaling pathway
Mus musculus, PANTHER Pathway, Enrichment Map gene sets

Identifier: P04380
Note: members projected from human orthologs

Genes (21):
Crh Crhr1 Crhr2 Gna11 Gna14 Gnal Gnaq Gnb1 Gnb2 Gnb3 Gnb4 Gnb5 Gng10 Gng12 Gng2 Gng3 Gng4 Gng7 Gng8 Gngt2 Pomc
